Phosphatidylinositol 3-kinase complex, class II
Homo sapiens, Enrichr library Jensen COMPARTMENTS

Set type: proteins located in a subcellular compartment
Resource: http://compartments.jensenlab.org/

Genes (32):
- PIK3CD (phosphatidylinositol-4,5-bisphosphate 3-kinase catalytic subunit delta)
- PI3 (peptidase inhibitor 3)
- INPP5D (inositol polyphosphate-5-phosphatase D)
- TECR (trans-2,3-enoyl-CoA reductase)
- NME2 (NME/NM23 nucleoside diphosphate kinase 2)
- SGK3 (serum/glucocorticoid regulated kinase family member 3)
- TRIM27 (tripartite motif containing 27)
- INS (insulin)
- MCF2 (MCF.2 cell line derived transforming sequence)
- ZAP70 (zeta chain of T cell receptor associated protein kinase 70)
- AKT1 (AKT serine/threonine kinase 1)
- MTMR2 (myotubularin related protein 2)
- PIK3C2B (phosphatidylinositol-4-phosphate 3-kinase catalytic subunit type 2 beta)
- CMPK2 (cytidine/uridine monophosphate kinase 2)
- INPP4B (inositol polyphosphate-4-phosphatase type II B)
- ARF3 (ARF GTPase 3)
- FGFR1 (fibroblast growth factor receptor 1)
- APPL1 (adaptor protein, phosphotyrosine interacting with PH domain and leucine zipper 1)
- PIK3CA (phosphatidylinositol-4,5-bisphosphate 3-kinase catalytic subunit alpha)
- SNX9 (sorting nexin 9)
- TBC1D4 (TBC1 domain family member 4)
- PIK3C2A (phosphatidylinositol-4-phosphate 3-kinase catalytic subunit type 2 alpha)
- PIK3CG (phosphatidylinositol-4,5-bisphosphate 3-kinase catalytic subunit gamma)
- SRF (serum response factor)
- KCNN4 (potassium calcium-activated channel subfamily N member 4)
- TGOLN2 (trans-golgi network protein 2)
- PIK3C3 (phosphatidylinositol 3-kinase catalytic subunit type 3)
- PIK3CB (phosphatidylinositol-4,5-bisphosphate 3-kinase catalytic subunit beta)
- GCK (glucokinase)
- RAP2B (RAP2B, member of RAS oncogene family)
- NME1-NME2 (NME1-NME2 readthrough)
- PIK3C2G (phosphatidylinositol-4-phosphate 3-kinase catalytic subunit type 2 gamma)
